Organism: Homo sapiens
Source: KEA3, BioGRID 2021 library
Content: binding partners from BioGRID

Interacting proteins (66):
- PIP (prolactin induced protein)
- CCNC (cyclin C)
- CTCF (CCCTC-binding factor)
- STK38 (serine/threonine kinase 38)
- CUTA (cutA divalent cation tolerance homolog)
- MED10 (mediator complex subunit 10)
- IGFBP6 (insulin like growth factor binding protein 6)
- MED13 (mediator complex subunit 13)
- MED28 (mediator complex subunit 28)
- MED30 (mediator complex subunit 30)
- ZC3H13 (zinc finger CCCH-type containing 13)
- ESR2 (estrogen receptor 2)
- BCL6 (BCL6 transcription repressor)
- MED29 (mediator complex subunit 29)
- MED4 (mediator complex subunit 4)
- MED11 (mediator complex subunit 11)
- CDK8 (cyclin dependent kinase 8)
- MED9 (mediator complex subunit 9)
- MED1 (mediator complex subunit 1)
- TP53BP1 (tumor protein p53 binding protein 1)
- MED31 (mediator complex subunit 31)
- MED14 (mediator complex subunit 14)
- HNRNPL (heterogeneous nuclear ribonucleoprotein L)
- MASP1 (MBL associated serine protease 1)
- MED6 (mediator complex subunit 6)
- APOD (apolipoprotein D)
- MED24 (mediator complex subunit 24)
- COMMD4 (COMM domain containing 4)
- SMARCA4 (SWI/SNF related BAF chromatin remodeling complex subunit ATPase 4)
- SUZ12 (SUZ12 polycomb repressive complex 2 subunit)
- MED21 (mediator complex subunit 21)
- FKBP15 (FKBP prolyl isomerase family member 15)
- MED23 (mediator complex subunit 23)
- MED18 (mediator complex subunit 18)
- WDR77 (WD repeat domain 77)
- MED20 (mediator complex subunit 20)
- MED27 (mediator complex subunit 27)
- MYCBPAP (MYCBP associated protein)
- RNPC3 (RNA binding region (RNP1, RRM) containing 3)
- MRPS31 (mitochondrial ribosomal protein S31)
- PRMT5 (protein arginine methyltransferase 5)
- NIFK (nucleolar protein interacting with the FHA domain of MKI67)
- GPN1 (GPN-loop GTPase 1)
- RB1CC1 (RB1 inducible coiled-coil 1)
- BIRC8 (baculoviral IAP repeat containing 8)
- LZIC (leucine zipper and CTNNBIP1 domain containing)
- MED15 (mediator complex subunit 15)
- SRSF7 (serine and arginine rich splicing factor 7)
- GNAQ (G protein subunit alpha q)
- MAU2 (MAU2 sister chromatid cohesion factor)
- MED8 (mediator complex subunit 8)
- AZGP1 (alpha-2-glycoprotein 1, zinc-binding)
- MED12L (mediator complex subunit 12L)
- ERC1 (ELKS/RAB6-interacting/CAST family member 1)
- MED22 (mediator complex subunit 22)
- MYEF2 (myelin expression factor 2)
- MED7 (mediator complex subunit 7)
- MED16 (mediator complex subunit 16)
- MED17 (mediator complex subunit 17)
- CYRIB (CYFIP related Rac1 interactor B)
- MED12 (mediator complex subunit 12)
- MED26 (mediator complex subunit 26)
- MED13L (mediator complex subunit 13L)
- MTBP (MDM2 binding protein)
- CLU (clusterin)
- MED19 (mediator complex subunit 19)

Kinase: CDK19 (cyclin dependent kinase 19)
